Treprostinil
Homo sapiens, DSigDB

Evidence: approved drug, PubChem bioassay activity

Targets (1):
- PTGIR (prostaglandin I2 receptor)
